Organism: Homo sapiens
Source: DrugCentral

Targets (11):
- AOX1 (aldehyde oxidase 1): pIC50 6.523; enzyme
- SCN3A (sodium voltage-gated channel alpha subunit 3): pIC50 4.43; ion channel
- CACNA1H (calcium voltage-gated channel subunit alpha1 H): pKi 5.168; ion channel
- CACNA1D (calcium voltage-gated channel subunit alpha1 D): blocker; mechanism of action; ion channel
- CACNA1C (calcium voltage-gated channel subunit alpha1 C): blocker; mechanism of action; ion channel
- SCN2A (sodium voltage-gated channel alpha subunit 2): pIC50 4.43; ion channel
- ADORA3 (adenosine A3 receptor): pKi 6.224; gpcr
- CYP2C9 (cytochrome P450 family 2 subfamily C member 9): pIC50 5.339; enzyme
- CFTR (CF transmembrane conductance regulator): activator; pKi 8.4; ion channel
- SCN1A (sodium voltage-gated channel alpha subunit 1): pIC50 4.43; ion channel
- NR1H4 (nuclear receptor subfamily 1 group H member 4): pIC50 5.3; nuclear hormone receptor

Compound: felodipine
